ATP-dependent polydeoxyribonucleotide 5'-hydroxyl-kinase activity
Saccharomyces cerevisiae S288C, Gene Ontology annotations

Catalysis of the reaction: ATP + 5'-dephospho-DNA = ADP + 5'-phospho-DNA.

Identifier: GO:0046404
Synonyms: ATP-dependent DNA kinase activity
Parent terms: is a ATP-dependent polynucleotide 5'-hydroxyl-kinase activity
Aspect: molecular function
Evidence codes: IBA biological aspect of ancestor

Genes annotated directly (1):
- TPP1 (polynucleotide 3'-phosphatase): enables, IBA
